Disease: enhanced S-cone syndrome 2
Species: Mus musculus
Database: Alliance of Genome Resources disease annotations
Description: A retinal disease that is characterized by an increased number of cones in the retina, primarily those expressing S-cone opsins that has material basis in compound heterozygous and homozygous mutation in the NRL gene on chromosome 14q11.
Identifier: DOID:0061232
Synonyms: ESCS2
Parent terms: is a enhanced S-cone syndrome
Evidence codes: IEA electronic annotation

Associated genes (1):
- Nrl (neural retina leucine zipper gene): implicated via orthology, IEA based on NRL (Hsa)
